Curated Gene Ontology annotations of one organism
Evidence codes: EXP inferred from experiment; IDA direct assay; IMP mutant phenotype; IPI physical interaction; ISS sequence or structural similarity

DNA-templated viral transcription (biological process, GO:0039695)
- ICP4 (Major viral transcription factor ICP4 homolog): involved in, ISS
- UL48 (Tegument protein VP16): involved in, ISS

exit from host cell (biological process, GO:0035891)
- UL54 (mRNA export factor): involved in, IDA PMID:25540385

negative regulation of tumor necrosis factor-mediated signaling pathway (biological process, GO:0010804)
- RIR1 (Ribonucleoside-diphosphate reductase large subunit): involved in, IMP PMID:26559832

symbiont-mediated activation of host NF-kappaB cascade (biological process, GO:0085033)
- US2 (Protein US2): involved in, IDA PMID:28827540

symbiont-mediated disruption of host cell PML body (biological process, GO:0075342)
- RL2 (E3 ubiquitin-protein ligase ICP0): involved in, IDA in interaction with taxon 9606 PMID:20106921

symbiont-mediated suppression of host JAK-STAT cascade via inhibition of STAT1 activity (biological process, GO:0039563)
- US1 (E3 ubiquitin ligase ICP22): involved in, IDA PMID:32699158

symbiont-mediated suppression of host JAK-STAT cascade via inhibition of STAT2 activity (biological process, GO:0039564)
- US1: involved in, IDA PMID:32699158

symbiont-mediated suppression of host cytoplasmic pattern recognition receptor signaling pathway via inhibition of IRF3 activity (biological process, GO:0039548)
- UL54: involved in, IDA PMID:30863402

viral budding from nuclear membrane (biological process, GO:0046765)
- NEC1 (Nuclear egress protein 1): involved in, IDA PMID:11369887
- NEC2 (Nuclear egress protein 2): involved in, IDA PMID:11369887

molecular function activator activity (molecular function, GO:0140677)
- UL48: enables, IDA PMID:8617752; enables, IPI with UniProtKB:P20226 PMID:8617752

protein binding (molecular function, GO:0005515)
- UL48: enables, IPI with UniProtKB:P62380, UniProtKB:Q00403 PMID:8617752
- RIR1: enables, IPI with UniProtKB:Q13546 PMID:26559832; enables, IPI with UniProtKB:Q9Y572 PMID:26559832
- UL56 (Protein UL56): enables, IPI with UniProtKB:P46934 PMID:37100772

host cell Golgi apparatus (cellular component, GO:0044177)
- UL51 (Tegument protein UL51): located in, ISS
- UL49 (Tegument protein VP22): located in, ISS

host cell Golgi membrane (cellular component, GO:0044178)
- UL56: located in, EXP PMID:16604447
- UL11 (Cytoplasmic envelopment protein 3): located in, EXP PMID:16604447

host cell cytoplasm (cellular component, GO:0030430)
- US11 (Probable RNA-binding protein): located in, ISS
- UL51: located in, ISS
- ICP4: located in, ISS
- UL47 (Tegument protein UL47): located in, ISS
- UL54: located in, IDA PMID:25540385
- UL49: located in, ISS
- US12 (ICP47 protein): located in, ISS
- US2: located in, EXP PMID:23785212
- UL56: located in, EXP PMID:19835589; located in, EXP PMID:20682038

host cell nucleus (cellular component, GO:0042025)
- ICP4: located in, ISS
- UL48: located in, ISS
- US1: located in, ISS
- UL47: located in, ISS
- UL54: located in, IDA PMID:25540385
- UL49: located in, ISS
- US12: located in, ISS

host cell plasma membrane (cellular component, GO:0020002)
- UL46 (Tegument protein UL46): located in, ISS
- UL11: located in, EXP PMID:17694428

host cell surface (cellular component, GO:0044228)
- US2: located in, EXP PMID:23785212

viral tegument (cellular component, GO:0019033)
- UL51: located in, ISS
- ICP4: located in, ISS
- UL48: located in, ISS
- UL47: located in, ISS
- UL49: located in, ISS
- UL46: located in, ISS

virion membrane (cellular component, GO:0055036)
- gD (Envelope glycoprotein D): located in, ISS

Organism: Human herpesvirus 2 strain HG52
